Organism: Homo sapiens
Source: Enrichr library GWAS Catalog 2025
Set type: genes mapped to variants associated with a trait
Resource: https://www.ebi.ac.uk/gwas

Genes (548):
CITED2 FAM47E IQGAP2 UNC119B CASP10 NT5C2 RIF1 HK1 RSPH6A KLHDC7B ITM2C HSH2D ZDHHC19 ZFPM1 BNIP3L RAB8A MCL1 AKAP13 RAB40C HBA2 KLF1 MYBL2 PABPC1 TXNDC5 KRI1
SMG6 TNFRSF10B GCDH SLC12A7 RHNO1 HBM SLC24A1 TRIM28 EIF2AK4 CLSPN OVOL2 PTPRC UBE2E3 KCNJ12 ABCC1 CHMP2A RBM6 SKP2 CPS1 CDKL1 SLC35D2 FAM222B INTS14 TPM3 RUNX1
ABO FNTB DYNLL1 NIBAN2 MYH9 KANSL1 LY75 ZFP36L2 RAB10 MEF2C RBM38 NPLOC4 MN1 HLA-DQA1 SLCO1B1 THADA RAB11A MRPL22 ZC3H12A CBFB PIM1 APPBP2 ATMIN USP49 CIRBP
BCAS1 CSRP3 CDC25B SLC6A9 CUX2 SCO2 PDIA2 EHBP1L1 RRM1 SLC17A3 GPR75-ASB3 SMAD6 CEP57L1 TBX6 CCNA2 ATG101 ERG RCL1 BYSL ZNF217 RTEL1 GYPB SP7 ZEB2 MARK3
RNASEH2B ERAL1 HDGFL2 SLC25A37 VIL1 ALOX5 EPB41L2 NVL TNFRSF13B ANKRD12 NOTCH1 PCID2 UBE2L3 LMF1 FOCAD TRAF3IP3 PAGE2 SMAD7 AGAP1 PDGFRA HACD3 BPIFA2 CNIH3 ELL2 FUT8
ACTB TIMM23 TRIM31 MBD2 KBTBD2 NEB ISG20 YTHDC1 RGS19 BMPR2 FAM219B MED20 CGGBP1 CDKN2D RNPEPL1 CUL1 PRKAA1 SMOC1 GLRX5 PARP10 TP53 HBA1 IL6R TBL1XR1 SLC23A2
TBKBP1 PCIF1 PSMA3 CCND2 SUSD1 IRF2BP2 ZNRF3 RPS6KB2 DPP8 GDAP2 HBZ TUBA1C TLE1 DDO ADAP2 VPS13B RAB11FIP3 PTK2 TNPO1 CSNK1G1 KAT2B LARP1 ARMH4 SLC29A1 MACIR
TFRC NRBF2 MIDN DNAJC13 FOXP1 EIF2B5 RNF43 TAL1 IRS2 PPP6R3 DCAF12 CTCFL KLRC1 TBC1D4 TRIM58 HBS1L PDCD5 VCF1 SETD1B FOXO1 PEPD GAB3 AGAP4 SLC38A5 STMN3
NEO1 BZW2 MOSPD3 KLF16 CCND3 EXOSC9 PLCL2 ATAD5 MIPOL1 FAM227A TENT5C FAM234A LRRC34 AIP SH3BP4 PLEKHA4 HMGB1 RPRD1A RNF168 RARB ALAS2 MTDH ATAD2B PARP11 HAMP
RGS11 LY75-CD302 CDH1 PKIB CPEB4 FAM117A LSM14A CAPN15 TEX9 WDHD1 AANAT GNG12 TRIM15 WASHC2C LMO2 SLC4A1 TFDP2 ATP6V1G3 BACH2 CDC42EP2 ITSN1 TMC8 RPL5 SLC17A2 CDK6
MYO15A NFIX SIAH1 MYO16 UBN1 PREX1 H4C3 RAD51B ITGAD ZMIZ2 SUSD6 SRPRB UGT2B15 HDAC7 CRLF3 IGDCC4 ZNF69 SPATC1 AGO2 RAPSN SPECC1 MTHFR NOL4L POGLUT3 LIN28A
FOXS1 POU6F1 LIN9 NPHP3 ATR CBFA2T3 CHTF18 RBL1 KIT THRB LONP1 STN1 ACTL6B DHX32 LSM4 CNNM2 STMP1 ELF1 CTAG2 AK3 NLRP3 SERTAD2 KAT7 OPRL1 TERT
EPHB4 SYCE3 RRM2B HKDC1 TULP3 CHAF1A DMXL1 RASA2 APOLD1 G6PD MIEF1 BRF1 INTS8 AXIN1 RBPMS CD226 TRIM68 UBE2M WIPI2 ATXN2 SUCLG2 ZNF638 HLA-B GMPR2 TK1
BCCIP ARK2N HFE ADGRG5 TRIM33 SPRED2 NCAPH2 IRF2BP1 XPOT RPA1 AURKA AGRP ZMAT3 GNG13 ERFE CDA MAST2 ELL MTMR2 CCBE1 UGCG TICRR LEPR DENND4A PLS1
ZFAT PRIM1 PPRC1 CLP1 OR2W3 AVL9 NECTIN2 LUC7L MSMB MARCHF7 IGFALS TXN IKZF1 NUAK2 TYMS E2F4 PTEN PPP1R15A TMCC2 CREB1 PIK3R1 SAMD9 SETD1A FUCA1 IGF2R
SLK BCL2L11 KLHL29 PGAM5 PABPC4 RMND5A CHFR RFC1 PIK3CA ZBTB7A INTU TRRAP AXL NEUROD2 GRINA SESN1 SPTA1 SLC40A1 JAK2 LRIG1 ASB3 ZFAND4 DVL3 USP1 PRKDC
KPNA1 BTG2 ABCA6 NLGN3 BCL2 PNPLA3 UBR5 MAX DYRK1A CTDSPL2 TF CYC1 UBE3B NDOR1 MYB ZNF276 SLC7A5 IMPG2 HSPA8 STAG2 H2AZ2 CHURC1-FNTB GREM2 MTMR3 GMPR
ME3 ANP32B YDJC SENP7 HLA-C ARID2 MSI2 BMP6 BMP2K NDFIP1 DAND5 ANGPT1 BRIP1 PXMP2 EPHX3 TBX21 SS18 TMPRSS6 ATP11A NREP DDX39A RGL3 GGT5 USP4 LMO7
HOOK2 CARNS1 RRP1B XPO7 TIMM23B FNDC3B QKI PIBF1 ALDH1L1 CUL4A TOP6BL MARCHF8 DIS3L ACOXL MAST1 GYPA FLOT2 SH2B3 PSKH1 KLF13 AFF1 HBQ1 CC2D2A LVRN ETV6
PHGDH URB2 H1-6 NKX3-1 SLC4A2 ILKAP RAB6B SP1 FECH E2F2 SLC25A21 TRIM54 ZNF605 RBFOX2 PGAP6 NPRL3 TFR2 CLCN6 PTTG1IP AQP10 PRDM16 SLC31A2 EXO1 TMC6 TYMP
SCARB1 MPG IHO1 AUTS2 BCL11A EIF2AK1 SRPK1 SOX6 MIDEAS HMGA1 TNRC6B FOXK2 LIN52 EIF3F GRK2 USF2 CD164 ZBTB16 PPP6R1 PFKFB1 TOX2 MARCHF2 XRN2 FBXO7 GFI1B
NKX2-3 HORMAD2 ERI1 CIMAP1B STAT3 HBB PSMB5 TUBB2A SMOX RPN1 TGIF1 SLC16A10 NCOA4 MAPKAPK2 DSTYK SH2B1 EP400 LARP1B CHD2 HSF2BP MECOM USP34 RHCE

Gene set: MEAN CORPUSCULAR HEMOGLOBIN
